Organism: Homo sapiens
Source: Harmonizome dataset InterPro Predicted Protein Domain Annotations
Set type: protein domain
Association: protein-protein domain associations by sequence similarity to domain signatures
Measurement: association by computational motif search

Genes (66):
AKAP13, ARAF, ARHGAP29, ARHGAP45, ARHGEF2, ARHGEF28, BRAF, CDC42BPA, CDC42BPB, CDC42BPG, CHN1, CHN2, CIT, DEF8, DGKA, DGKB, DGKD, DGKE, DGKG, DGKH, DGKI, DGKK, DGKQ, DGKZ, GMIP,
KMT2C, KSR1, KSR2, MYO9A, MYO9B, NSMCE1, PDZD8, PLEKHM1, PLEKHM3, PRKCA, PRKCB, PRKCD, PRKCE, PRKCG, PRKCH, PRKCI, PRKCQ, PRKCZ, PRKD1, PRKD2, PRKD3, RACGAP1, RAF1, RASGRP1, RASGRP2,
RASGRP3, RASGRP4, RASSF1, RASSF5, ROCK1, ROCK2, STAC, STAC2, STAC3, TNS2, UNC13A, UNC13B, UNC13C, VAV1, VAV2, VAV3

Set: Protein kinase C-like, phorbol ester/diacylglycerol-binding domain
Link: https://www.ebi.ac.uk/interpro/entry/IPR002219
